Organism: Mus musculus
Source: miEAA, GO Annotations indirect mature

microRNAs (11):
- mmu-miR-124-3p
- mmu-miR-185-5p
- mmu-miR-1943-5p
- mmu-miR-3086-5p
- mmu-miR-3473a
- mmu-miR-362-5p
- mmu-miR-471-3p
- mmu-miR-488-3p
- mmu-miR-509-3p
- mmu-miR-741-3p
- mmu-miR-882

microRNA set: NADPH oxidation (GO:0070995)
